# posterior intestine

Organism: Danio rerio
Source: FishEnrichr library Anatomy GeneRIF Predicted zscore
Set type: genes predicted for the term from their co-expression with genes already linked to it

Genes (24):
- cdx1a (caudal type homeobox 1a)
- sox9a (SRY-box transcription factor 9a)
- smad3a (SMAD family member 3a)
- meis1b (Meis homeobox 1 b)
- zeb1b (zinc finger E-box binding homeobox 1b)
- dlx3b (distal-less homeobox 3b)
- cav1 (caveolin 1)
- rax (retina and anterior neural fold homeobox)
- dusp6 (dual specificity phosphatase 6)
- gpx4a (glutathione peroxidase 4a)
- myo1b (myosin IB)
- lama5 (laminin subunit alpha 5)
- col4a5 (collagen type IV alpha 5 chain)
- tfap2a (transcription factor AP-2 alpha)
- lrp5 (low density lipoprotein receptor-related protein 5)
- notch3 (notch receptor 3)
- itgb1a (integrin subunit beta 1a)
- cdh2 (cadherin 2, type 1, N-cadherin (neuronal))
- wnt5b (wingless-type MMTV integration site family, member 5b)
- fgfr2 (fibroblast growth factor receptor 2)
- rpl36 (ribosomal protein L36)
- a2m2e (alpha-2-macroglobulin 2, member e)
- msgn1 (mesogenin 1)
- col4a6 (collagen, type IV, alpha 6)
